Organism: Homo sapiens
Source: GenCC gene-disease validity submissions

Genes (2):
- FARS2 (phenylalanyl-tRNA synthetase 2, mitochondrial): definitive (autosomal recessive, G2P) PMID:27095821 PMID:27549011
- MPC2 (mitochondrial pyruvate carrier 2): limited (autosomal recessive, G2P) PMID:36417180

Disease: metabolic disease
Identifier: MONDO:0005066
